Relations of Homo sapiens BRME1 in curated interaction databases, through Pathway Commons

BRME1 interacts with ADAMTSL4 (IntAct/BioGRID) [PMID 32296183]; AIMP2 (IntAct/BioGRID/HPRD) [PMID 16189514, 19060904, 21516116, 25416956]; APP (BioGRID) [PMID 21832049]; BRK1 (IntAct) [PMID 32814053]; C19orf25 (IntAct/BioGRID/HPRD) [PMID 16189514]; CCT8 (IntAct) [PMID 32814053]; CENPQ (IntAct/BioGRID) [PMID 19060904]; COPS4 (IntAct/BioGRID/HPRD) [PMID 16189514]; CTNNAL1 (IntAct/BioGRID) [PMID 25416956]; CYSRT1 (IntAct/BioGRID) [PMID 32296183]; DDX39A (BioGRID) [PMID 32393512]; EWSR1 (IntAct/BioGRID/HPRD) [PMID 16189514]; F11 (BioGRID) [PMID 33961781]; FAM9B (IntAct/BioGRID) [PMID 25416956]; FBXO25 (BioGRID) [PMID 23940030]; GPS2 (IntAct/BioGRID/HPRD) [PMID 16189514]; HAUS3 (IntAct/BioGRID) [PMID 25416956]; HOMER1 (IntAct/BioGRID) [PMID 25416956]; HSF2BP (BioGRID) [PMID 33961781]; IKBKG (IntAct/BioGRID) [PMID 20098747]; KIF1B (IntAct) [PMID 32814053]; KRT31 (IntAct/BioGRID) [PMID 32296183]; KRT34 (IntAct/BioGRID) [PMID 32296183]; KRT38 (IntAct/BioGRID) [PMID 25416956]; KRT40 (IntAct/BioGRID) [PMID 25416956].
BRME1 interacts with KRTAP10-3 (IntAct/BioGRID) [PMID 25416956, 31515488]; KRTAP10-7 (IntAct/BioGRID) [PMID 25416956]; KRTAP10-8 (IntAct/BioGRID) [PMID 32296183]; KRTAP10-9 (IntAct/BioGRID) [PMID 25416956, 31515488]; LMO2 (IntAct) [PMID 21516116]; LRFN4 (BioGRID) [PMID 33961781]; NBPF19 (BioGRID) [PMID 32296183]; NCOA1 (IntAct/BioGRID) [PMID 28514442, 33961781]; NDUFS1 (IntAct) [PMID 32814053]; NOTCH2NLA (BioGRID) [PMID 32296183]; NOTCH2NLC (IntAct) [PMID 32296183]; NUP58 (IntAct) [PMID 32814053]; PEF1 (IntAct) [PMID 16189514]; PPP2R5E (IntAct/BioGRID) [PMID 28514442]; PRCC (IntAct/BioGRID) [PMID 28514442, 33961781]; PSMA6 (IntAct/BioGRID) [PMID 25416956]; RABL6 (IntAct/BioGRID/HPRD) [PMID 16189514]; RNF123 (BioGRID) [PMID 29676528]; RUNX1T1 (IntAct/BioGRID/HPRD) [PMID 16189514, 25416956]; STXBP1 (IntAct/BioGRID) [PMID 25910212]; TKTL2 (BioGRID) [PMID 33961781]; TRIM23 (IntAct/BioGRID/HPRD) [PMID 16189514, 25416956]; TSC22D3 (IntAct/BioGRID) [PMID 25416956]; TTR (IntAct) [PMID 32814053]; VCL (IntAct/BioGRID/HPRD) [PMID 16189514].
BRME1 interacts with WFS1 (IntAct) [PMID 32814053].